spinocerebellar ataxia 6
Danio rerio, Alliance of Genome Resources disease annotations

An autosomal dominant cerebellar ataxia that is characterized by progressive ataxia, has material basis in mutation in the CACNA1A gene.

Identifier: DOID:0050956
Synonyms: SCA6; spinocerebellar ataxia type 6
Parent terms: is a autosomal dominant cerebellar ataxia
Evidence codes: IEA electronic annotation

Associated genes (2):
- cacna1aa (calcium voltage-gated channel subunit alpha1 Aa): implicated via orthology, IEA based on CACNA1A (Hsa), Cacna1a (Mmu)
- cacna1ab (calcium voltage-gated channel subunit alpha1 Ab): implicated via orthology, IEA based on CACNA1A (Hsa), Cacna1a (Mmu)
